# catalytic activity, acting on a tRNA

Organism: Arabidopsis thaliana
Source: Gene Ontology annotations
Aspect: molecular function
Evidence codes: IDA direct assay; IEA electronic annotation

Catalytic activity that acts to modify a tRNA.

Genes annotated directly (4):
- AT1G44835 (YbaK/aminoacyl-tRNA synthetase-associated domain-containing protein): enables, IEA
- AT4G34412 (EKC/KEOPS complex subunit tprkb-like protein): enables, IDA PMID:38477398
- AT5G26110 (Protein kinase superfamily protein): enables, IDA PMID:38477398
- AT5G53045 (transcription factor): enables, IDA PMID:38477398

Further genes annotated to more specific terms (152):
AT5G67220, AT3G25660, EMB2768, AT4G10320, AT4G39280, EMB2369, AT3G02320, OVA6, AT4G32900, OVA2, AT4G22720, ATKRS-1, SYCO ARATH, AT3G23145, AT4G18460, AT3G03010, AT3G57940, AT5G15810, AT5G14460, AT5G38290, GCP1, AT1G18130, AT3G06950, AT3G16565, AT5G24840,
pde194, AT5G23600, AT3G56300, AT4G38890, emb1027, EMB1030, OVA9, AT3G58140, TRZ4, HEMA3, AT2G41750, ERS, AT4G36390, NS1, TADA, TRZ1, CPZ, AT5G10700, AT5G16870, DNMT2, AT1G68420, AT3G49640, AT3G02760, GEK1, SYNC1,
AT5G14600, OVA1, HEMA2, AT2G30320, TRM11, SRS, AT5G27470, AT4G27340, IPT6, AT2G13440, AT1G72550, AT5G01230, AT1G29870, AT5G47970, AT5G60430, AT1G17960, PRORP1, GATB, AT2G40570, PRORP2, AT1G22660, OVA4, AT3G30770, AT1G18440, EDD1,
AT1G29880, POP1, HRS1, HEMA1, AT4G16510, AT5G16140, AT1G36310, AT1G75200, AT5G26710, SEN1, IPT8, emb2191, RSY3, TWN2, ELO3, IPT3, AT5G26830, AT3G56120, EMB2820, AT5G35400, AT1G28350, AT4G01880, AT2G31580, AT5G17660, AT5G07360,
AT1G72090, AT1G76120, ATE2, AT1G27160, NS2, AT5G54880, TRM10, AT4G04670, AT5G02680, IPT7, IPT4, AT1G10490, AT3G63510, AT4G17610, TRZ3, OVA5, AT2G33840, AT2G22400, ATE1, AT5G19720, AT3G56330, AT3G62120, ALATS, IPT9, AT1G66530,
AT2G32320, AT4G31180, AT4G26870, AT1G03687, AT4G40000, EMB2247, AT5G10880, SYNC3, SEN2, AT5G38830, AT1G01760, AT4G33760, AT1G20410, emb1067, IPT1, AT3G45577, AT3G04600, AT1G09620, IPT2, AT3G30805, IPT5, AT4G13780, AT5G19830, AT5G03406, PRORP3,
EMB2761, AT1G16445

Identifier: GO:0140101
Parent terms: is a catalytic activity, acting on RNA
Child terms with annotated genes: tRNA 2'-phosphotransferase activity (2); aminoacyl-tRNA deacylase activity (13); peptidyl-tRNA hydrolase activity (8); arginyl-tRNA--protein transferase activity (2); methionyl-tRNA formyltransferase activity (1); tRNA-specific ribonuclease activity (12); aminoacyl-tRNA ligase activity (58); tRNA methyltransferase activity (19); tRNA guanylyltransferase activity (2); tRNA-specific adenosine deaminase activity (4); glutamyl-tRNA reductase (NADP+) activity (3); tRNA-uridine aminocarboxypropyltransferase activity (3); tRNA dihydrouridine synthase activity (5); tRNA(Ile)-lysidine synthase activity (1); tRNA-2-methylthio-N(6)-dimethylallyladenosine(37) synthase activity (1); tRNA (N(6)-L-threonylcarbamoyladenosine(37)-C(2))-methylthiotransferase activity (1); tRNA adenosine(64)-2'-O-ribosylphosphate transferase activity (1); glutaminyl-tRNA synthase (glutamine-hydrolyzing) activity (3); tRNA cytidine N4-acetyltransferase activity (2); tRNA dimethylallyltransferase activity (9); CC tRNA cytidylyltransferase activity (1); ATP:3'-cytidine-cytidine-tRNA adenylyltransferase activity (1); tRNA N(6)-L-threonylcarbamoyladenine synthase activity (2); tRNA-4-demethylwyosine synthase activity (1); tRNA 4-demethylwyosine alpha-amino-alpha-carboxypropyltransferase activity (1); tRNA pseudouridine synthase activity (6); tRNA uridine(34) acetyltransferase activity (1); tRNA 5-taurinomethyluridine synthase activity (1)
